Organism: Homo sapiens
Source: Probes & Drugs

Targets (14):
- ALK (ALK receptor tyrosine kinase): inhibitor; biochemical pActivity 8.98; cellular pActivity 7.57
- CD74 (CD74 molecule): cellular pActivity 9.15
- CYP2C19 (cytochrome P450 family 2 subfamily C member 19): biochemical pActivity 4.91
- CYP2C9 (cytochrome P450 family 2 subfamily C member 9): biochemical pActivity 5.19
- CYP2D6 (cytochrome P450 family 2 subfamily D member 6 (gene/pseudogene)): biochemical pActivity 4.54
- EML4 (EMAP like 4): biochemical pActivity 7.89; cellular pActivity 7.2
- JAK2 (Janus kinase 2): inhibitor; biochemical pActivity 8.98; cellular pActivity 10.09
- NTRK1 (neurotrophic receptor tyrosine kinase 1): inhibitor; biochemical pActivity 9.28; cellular pActivity 8.26; drug target
- NTRK2 (neurotrophic receptor tyrosine kinase 2): inhibitor; biochemical pActivity 9.52
- NTRK3 (neurotrophic receptor tyrosine kinase 3): inhibitor; biochemical pActivity 9.68
- PTK2 (protein tyrosine kinase 2): biochemical pActivity 8.16
- ROS1 (ROS proto-oncogene 1, receptor tyrosine kinase): inhibitor; biochemical pActivity 10.15; cellular pActivity 8.48
- SLC34A2 (solute carrier family 34 member 2): cellular pActivity 9.1
- SRC (SRC proto-oncogene, non-receptor tyrosine kinase): biochemical pActivity 8.28

Compound: Repotrectinib
